Organism: Mus musculus
Source: Alliance of Genome Resources disease annotations
Evidence codes: IEA electronic annotation

Associated genes (4):
- Mfn1 (mitofusin 1): marker via orthology, IEA based on Mfn1 (Rno)
- Dnm1l (dynamin 1-like): marker via orthology, IEA based on Dnm1l (Rno)
- Fis1 (fission, mitochondrial 1): marker via orthology, IEA based on Fis1 (Rno)
- Clcn3 (chloride channel, voltage-sensitive 3): implicated via orthology, IEA based on clcn3 (Dre)

Disease: dental fluorosis
A tooth disease characterized by enamel discoloration resulting from excess fluoride ingestion during tooth formation.
Identifier: DOID:13711
Synonyms: Dental Fluoroses; intrinsic enamel discolouration of fluorosis; Mottled Enamel; Mottled Enamels; mottled teeth; mottling of enamel
Parent terms: is a tooth disease
